# platelet morphogenesis

Organism: Rattus norvegicus
Source: Gene Ontology annotations
Aspect: biological process
Evidence codes: IEA electronic annotation; ISO sequence orthology

Generation and organization of a platelet, a non-nucleated disk-shaped cell formed by extrusion from megakaryocytes, found in the blood of all mammals, and mainly involved in blood coagulation.

Genes annotated directly (3):
- Actn1 (actinin, alpha 1): involved in, ISO
- C1galt1c1 (C1GALT1-specific chaperone 1): acts upstream of or within, ISO
- Bap1 (BRCA1 associated deubiquitinase 1): involved in, IEA; ISO

Further genes annotated to more specific terms (22):
Cib1, Clec1b, Ep300, Gata1, Mef2c, Mfap2, Mpig6b, Mpl, Myh9, Nbeal2, Ppbp, Ptpn11, Ptpn6, Ptprj, Srf, Tal1, Tpm4, Tubb1, Vps33a, Wdr1, Zfp385a, Zfpm1

Identifier: GO:0036344
Parent terms: is a cell morphogenesis
Child terms with annotated genes: platelet formation (23)
